Organism: Homo sapiens
Source: PathWhiz, Enrichment Map gene sets

Genes (27):
ACO1 ACO2 CS DHTKD1 DLAT DLD DLST EGLN1 EGLN2 EGLN3 FH IDH1 IDH2 IDH3A IDH3B IDH3G MPC1 PC PDHA1 PDHB SDHA SDHB SDHC SDHD SLC25A10
SUCLG1 SUCLG2

Pathway: The Oncogenic Action of Succinate
Identifier: PW002360
